Organism: Canis lupus familiaris
Source: Gene Ontology annotations
Aspect: molecular function
Evidence codes: IBA biological aspect of ancestor; IEA electronic annotation

Genes annotated directly (2):
- ETF1 (eukaryotic translation termination factor 1): enables, IBA; IEA
- SHFL (shiftless antiviral inhibitor of ribosomal frameshifting): enables, IBA; IEA

Genes annotated directly: enables, IEA (5):
- NOVA1 (NOVA alternative splicing regulator 1)
- SSB (small RNA binding exonuclease protection factor La)
- LARP6 (La ribonucleoprotein 6, translational regulator)
- NOVA2 (NOVA alternative splicing regulator 2)
- DHX9 (DExH-box helicase 9)

GO term: sequence-specific mRNA binding
Binding to messenger RNA (mRNA) of a specific nucleotide composition or a specific sequence motif.
Identifier: GO:1990825
Parent terms: is a mRNA binding
